# COPII vesicle coat assembly

Organism: Schizosaccharomyces pombe
Source: Gene Ontology annotations
Aspect: biological process
Evidence codes: ISO sequence orthology

The addition of COPII proteins and adaptor proteins to ER membranes during the formation of transport vesicles, forming a vesicle coat.

Genes annotated directly (1):
- sec16 (multidomain vesicle coat component Sec16): involved in, ISO

Identifier: GO:0048208
Synonyms: COPII coating of ER-derived vesicle; COPII vesicle coat formation; COPII vesicle coating
Parent terms: is a vesicle coat assembly; is a protein-containing complex assembly; part of COPII-coated vesicle budding
